GOMF_HISTONE_H2B_DEUBIQUITINASE_ACTIVITY
Homo sapiens, MSigDB 2026.2.Hs, GO molecular function

histone H2B deubiquitinase activity

Exact source: GO:0140936

Members (5):
- USP7 (ubiquitin specific peptidase 7)
- USP36 (ubiquitin specific peptidase 36)
- USP3 (ubiquitin specific peptidase 3)
- USP22 (ubiquitin specific peptidase 22)
- USP49 (ubiquitin specific peptidase 49)
